GO term: membrane protein intracellular domain proteolysis
Species: Bos taurus
Database: Gene Ontology annotations
Description: The proteolytic cleavage of a transmembrane protein leading to the release of an intracellular domain.
Identifier: GO:0031293
Parent terms: is a membrane protein proteolysis
Child terms with annotated genes: Notch receptor processing, ligand-dependent (1)
Aspect: biological process
Evidence codes: IBA biological aspect of ancestor; IEA electronic annotation; ISS sequence or structural similarity

Genes annotated directly (5):
- MBTPS2 (membrane bound transcription factor peptidase, site 2): involved in, IBA; IEA
- TGFB1 (transforming growth factor beta 1): involved in, IEA; ISS
- APH1A (aph-1 homolog A, gamma-secretase subunit): involved in, IEA
- SPPL2C (signal peptide peptidase like 2C): involved in, IEA
- SPPL2B (signal peptide peptidase like 2B): involved in, IEA

Further genes annotated to more specific terms (1):
- PSEN2 (presenilin 2)
